# mitochondrial DNA repair

Organism: Rattus norvegicus
Source: Gene Ontology annotations
Aspect: biological process
Evidence codes: IEA electronic annotation; ISO sequence orthology

The process of restoring mitochondrial DNA after damage.

Genes annotated directly (7):
- Chchd4 (coiled-coil-helix-coiled-coil-helix domain containing 4): acts upstream of or within, ISO
- Mgme1 (mitochondrial genome maintenance exonuclease 1): involved in, IEA
- Lig3 (DNA ligase 3): acts upstream of or within, ISO | involved in, IEA; ISO
- Parp1 (poly (ADP-ribose) polymerase 1): acts upstream of or within, ISO
- Primpol (primase and DNA directed polymerase): involved in, ISO
- Neurl4 (neuralized E3 ubiquitin protein ligase 4): acts upstream of or within, ISO | involved in, IEA
- Tp53 (tumor protein p53): acts upstream of or within, ISO

Identifier: GO:0043504
Parent terms: is a DNA repair; is a mitochondrial DNA metabolic process
